GO term: calmodulin-dependent protein phosphatase activity
Species: Bos taurus
Database: Gene Ontology annotations
Description: Catalysis of the reaction: protein serine/threonine phosphate + H2O = protein serine/threonine + phosphate, dependent on the presence of calcium-bound calmodulin.
Identifier: GO:0033192
Synonyms: calcium- and calmodulin-dependent protein phosphatase activity; calcium/calmodulin-dependent protein phosphatase activity
Parent terms: is a calcium-dependent protein serine/threonine phosphatase activity
Aspect: molecular function
Evidence codes: IBA biological aspect of ancestor; IDA direct assay; IEA electronic annotation; ISS sequence or structural similarity; TAS traceable author statement

Genes annotated directly (4):
- PPM1F (protein phosphatase, Mg2+/Mn2+ dependent 1F): enables, ISS; IEA
- PPP3CA (protein phosphatase 3 catalytic subunit alpha): enables, IDA PMID:16411749; IDA PMID:1715244; TAS PMID:2556704; IEA; 2 more
- PPP3CB (protein phosphatase 3 catalytic subunit beta): enables, IEA
- PPP3CC (protein phosphatase 3 catalytic subunit gamma): enables, IEA
